Relations of Homo sapiens VTN in curated interaction databases, through Pathway Commons

VTN interacts with ACLY (BioGRID) [PMID 24981860]; ADH5 (IntAct/BioGRID) [PMID 21988832]; ADTRP (IntAct/BioGRID) [PMID 21988832]; AGPAT1 (BioGRID) [PMID 33961781]; AMPH (BioGRID/HPRD) [PMID 12565847]; APP (BioGRID) [PMID 21832049, 22528093]; ARHGAP11A (IntAct/BioGRID) [PMID 28514442]; ARMCX3 (IntAct/BioGRID) [PMID 28514442, 33961781]; ATXN10 (BioGRID) [PMID 24981860]; BRD4 (BioGRID) [PMID 30554943]; BUD31 (BioGRID) [PMID 22939629]; C1QBP (IntAct/BioGRID) [PMID 8900153, 28514442, 33961781]; CBX1 (IntAct/BioGRID) [PMID 21988832]; CCDC8 (BioGRID) [PMID 33961781]; CCR1 (BioGRID) [PMID 33961781]; CD163 (IntAct) [PMID 22309204]; CD247 (IntAct/BioGRID) [PMID 21988832]; CDC5L (BioGRID) [PMID 22939629]; CDK4 (IntAct/BioGRID) [PMID 28514442]; CFAP410 (IntAct/BioGRID) [PMID 27173435, 28514442, 33961781]; CFTR (IntAct/BioGRID) [PMID 26618866, 31324722]; CHMP4B (BioGRID) [PMID 31586073]; CHMP4C (BioGRID) [PMID 31586073]; CIT (BioGRID) [PMID 31586073]; CKS2 (IntAct/BioGRID) [PMID 21988832].
VTN interacts with CLEC16A (BioGRID) [PMID 36538041]; CNPY3 (BioGRID) [PMID 36966971]; COPS5 (IntAct/BioGRID) [PMID 18230642, 18624398]; CRADD (IntAct/BioGRID) [PMID 21988832]; CSNK2A1 (HPRD) [PMID 9733784]; CTSB (BioGRID) [PMID 26208400]; CUL7 (IntAct/BioGRID) [PMID 24711643, 28514442, 33961781]; CUL9 (BioGRID) [PMID 31343991]; DCAF1 (IntAct/BioGRID) [PMID 28514442, 33961781]; DDB1 (BioGRID) [PMID 22939629]; DDRGK1 (BioGRID) [PMID 32807901]; DDX5 (BioGRID) [PMID 22939629]; DEK (BioGRID) [PMID 22939629]; DHX15 (BioGRID) [PMID 22939629]; DHX9 (BioGRID) [PMID 22939629]; DLG2 (IntAct/BioGRID) [PMID 32296183]; DLG3 (IntAct/BioGRID) [PMID 32296183]; DSP (BioGRID) [PMID 22939629]; EED (BioGRID) [PMID 24457600]; EGF (BioGRID/HPRD) [PMID 11796824]; ESR2 (BioGRID) [PMID 29509190]; ETV7 (IntAct/BioGRID) [PMID 21988832]; F2 (HPRD) [PMID 11796824]; FAM20C (IntAct) [PMID 22582013]; FASTKD3 (IntAct/BioGRID) [PMID 28514442, 33961781].
VTN interacts with FBXO33 (IntAct/BioGRID) [PMID 28514442, 33961781]; FGF2 (BioGRID/HPRD) [PMID 11796824]; FGG (HPRD) [PMID 11744726]; FN1 (HPRD) [PMID 12527107]; GABARAPL1 (IntAct) [PMID 20562859]; GATA3 (IntAct) [PMID 26028330]; GEM (IntAct/BioGRID) [PMID 18230642, 18624398]; GLI4 (IntAct/BioGRID) [PMID 28514442, 33961781]; GLUD1 (BioGRID) [PMID 21988832]; GNG8 (BioGRID) [PMID 33961781]; GOPC (IntAct/BioGRID) [PMID 25416956, 31515488, 32296183]; GPRIN1 (IntAct/BioGRID) [PMID 28514442, 33961781]; HACD2 (IntAct/BioGRID) [PMID 28514442]; HASPIN (BioGRID) [PMID 33961781]; HAT1 (IntAct/BioGRID) [PMID 28514442, 33961781]; HDAC6 (BioGRID) [PMID 35676659]; HDLBP (BioGRID) [PMID 36244648]; HGF (HPRD) [PMID 15717924]; HNF1A (BIND) [PMID 14988562]; HNF4A (BIND) [PMID 14988562]; HNRNPM (BioGRID) [PMID 22939629]; HNRNPR (BioGRID) [PMID 22939629]; HNRNPU (BioGRID) [PMID 22939629]; HOXB9 (IntAct/BioGRID) [PMID 28514442, 33961781]; HP1BP3 (BioGRID) [PMID 22939629].
VTN interacts with IGF1 (HPRD) [PMID 12810534]; IGF2 (BioGRID/HPRD) [PMID 10342887]; IGFBP2 (HPRD) [PMID 12810534]; IGFBP3 (HPRD) [PMID 12810534]; IGFBP5 (BioGRID/HPRD) [PMID 11751588, 12810534]; IK (BioGRID) [PMID 22939629]; ILF2 (BioGRID) [PMID 22939629]; ILF3 (BioGRID) [PMID 22939629]; INSIG1 (BioGRID) [PMID 32322062]; INSIG2 (BioGRID) [PMID 32322062]; ISOC1 (IntAct/BioGRID) [PMID 28514442, 33961781]; ITGA2B (BioGRID) [PMID 888800000866]; ITGA5 (BioGRID) [PMID 888800000866]; ITGAV (IntAct/BioGRID/HPRD) [PMID 1694173, 8120056, 10835423, 888800000866]; ITGB3 (IntAct/HPRD) [PMID 1694173, 10835423, 16195248]; ITGB5 (IntAct/BioGRID/HPRD) [PMID 1694173, 28514442, 33961781]; ITGB6 (HPRD) [PMID 8120056]; ITGB8 (HPRD) [PMID 11156415]; JUN (IntAct) [PMID 25609649]; KIF14 (BioGRID) [PMID 31586073]; KIF20A (BioGRID) [PMID 31586073]; KIF23 (BioGRID) [PMID 31586073]; KLK10 (BioGRID) [PMID 33961781]; KNG1 (BioGRID/HPRD) [PMID 10887113]; KTN1 (IntAct/BioGRID) [PMID 28514442, 33961781].
VTN interacts with L3MBTL2 (IntAct/BioGRID) [PMID 24981860]; LACRT (BioGRID/HPRD) [PMID 11419941]; LEMD2 (IntAct/BioGRID) [PMID 28514442]; LGALS1 (HPRD) [PMID 12527107]; LNX2 (IntAct/BioGRID) [PMID 21516116]; LPCAT3 (IntAct/BioGRID) [PMID 28514442, 33961781]; LUC7L3 (BioGRID) [PMID 22939629]; MATN2 (BioGRID) [PMID 33961781]; MBNL1 (BioGRID) [PMID 33961781]; MPRIP (IntAct/BioGRID) [PMID 28514442]; MRS2 (IntAct/BioGRID) [PMID 28514442, 33961781]; MTA1 (IntAct) [PMID 26028330]; NAP1L1 (IntAct/BioGRID) [PMID 28514442, 33961781]; NEK1 (IntAct/BioGRID) [PMID 27173435, 28514442]; NFIA (BioGRID) [PMID 22939629]; NFKB1 (IntAct) [PMID 25609649]; NPM2 (HPRD) [PMID 7559467]; NR3C1 (BioGRID) [PMID 31182584]; NUDCD2 (BioGRID) [PMID 32665550]; ONECUT1 (BIND) [PMID 14988562]; OTUD4 (IntAct/BioGRID) [PMID 28514442, 33961781]; PASK (IntAct) [PMID 21418524]; PHF11 (BioGRID) [PMID 33961781]; PHGDH (BioGRID) [PMID 22939629]; PLAU (IntAct/DIP) [PMID 18376415].
VTN interacts with PLAUR (IntAct/DIP/HPRD) [PMID 8830783, 18376415]; POMC (BioGRID/HPRD) [PMID 2475499]; POP1 (IntAct/BioGRID) [PMID 28514442]; POP4 (IntAct/BioGRID) [PMID 28514442, 33961781]; PPP1CA (BioGRID) [PMID 22939629]; PPP2R2B (BioGRID) [PMID 33961781]; PRDX4 (BioGRID) [PMID 21988832]; PRKACA (BioGRID/HPRD) [PMID 1706595, 9030777]; PRKCA (BioGRID/HPRD) [PMID 9030777]; PRKCB (HPRD) [PMID 9030777]; PRKCG (HPRD) [PMID 9030777]; PRKN (BioGRID) [PMID 32929329, 35256949, 35509820]; PRPF19 (BioGRID) [PMID 22939629]; PRPF40A (BioGRID) [PMID 22939629]; PRPF8 (BioGRID) [PMID 22939629]; PTCD2 (IntAct/BioGRID) [PMID 28514442, 33961781]; PVR (BIND/BioGRID/HPRD) [PMID 11437656]; RAF1 (BioGRID) [PMID 36244648]; RAI14 (IntAct/BioGRID) [PMID 28514442, 33961781]; RBM25 (BioGRID) [PMID 22939629]; RBM39 (BioGRID) [PMID 22939629]; RBM5 (IntAct/BioGRID) [PMID 28514442]; RHBDD1 (BioGRID) [PMID 33961781]; RHOG (BioGRID) [PMID 31871319]; RHOXF1 (IntAct/BioGRID) [PMID 21988832].
VTN interacts with RNF14 (IntAct/BioGRID) [PMID 28514442, 33961781]; RPL13A (BioGRID) [PMID 21988832]; RPP40 (IntAct/BioGRID) [PMID 28514442, 33961781]; RPS11 (BioGRID) [PMID 22939629]; RRP1 (IntAct/BioGRID) [PMID 28514442, 33961781]; RTN2 (IntAct/BioGRID) [PMID 28514442, 33961781]; S100A9 (BioGRID) [PMID 22939629]; SAFB (BioGRID) [PMID 22939629]; SAP18 (BioGRID) [PMID 22939629]; SEPTIN7 (BioGRID) [PMID 22939629]; SERPIND1 (HPRD) [PMID 11796824]; SERPINE1 (BIND/IntAct/BioGRID/HPRD) [PMID 8830783, 11113116, 12709053, 12808446]; SF3A1 (BioGRID) [PMID 22939629]; SF3B1 (BioGRID) [PMID 22939629]; SF3B3 (BioGRID) [PMID 22939629]; SF3B6 (BioGRID) [PMID 22939629]; SFPQ (BioGRID) [PMID 22939629]; SIX1 (BioGRID) [PMID 21988832]; SLC37A4 (BioGRID) [PMID 33961781]; SLC6A1 (BioGRID) [PMID 33961781]; SMARCB1 (BioGRID) [PMID 22939629]; SMU1 (BioGRID) [PMID 22939629]; SMURF1 (BioGRID) [PMID 34662580]; SNRPA1 (BioGRID) [PMID 22939629]; SNTG1 (IntAct/BioGRID) [PMID 32296183].
VTN interacts with SNU13 (BioGRID) [PMID 22939629]; SPP1 (HPRD) [PMID 12527107]; SRSF1 (BioGRID) [PMID 22939629]; SRSF10 (BioGRID) [PMID 22939629]; SRSF11 (BioGRID) [PMID 22939629]; ST6GALNAC4 (IntAct/BioGRID) [PMID 28514442]; ST6GALNAC6 (BioGRID) [PMID 33961781]; TFDP2 (BioGRID) [PMID 24981860]; TGFB1 (BioGRID/HPRD) [PMID 11796824]; TGFB2 (BioGRID/HPRD) [PMID 11796824]; THBD (HPRD) [PMID 12709053]; THBS1 (HPRD) [PMID 12527107]; TNFRSF11B (HPRD) [PMID 15799029]; TRIOBP (IntAct/BioGRID) [PMID 28514442, 33961781]; TRMT11 (IntAct/BioGRID) [PMID 28514442]; TRMT61B (BioGRID) [PMID 33961781]; TTLL4 (IntAct/BioGRID) [PMID 28514442]; UACA (IntAct/BioGRID) [PMID 28514442, 33961781]; UBE2U (BioGRID) [PMID 33961781]; UBQLN2 (IntAct/BioGRID) [PMID 32296183]; UFL1 (BioGRID) [PMID 32807901]; USP39 (BioGRID) [PMID 22939629]; VEGFA (BioGRID/HPRD) [PMID 11796824]; WDR18 (BioGRID) [PMID 22939629]; WDR33 (IntAct/BioGRID) [PMID 28514442, 33961781].
VTN interacts with WIPI2 (IntAct) [PMID 20562859]; YWHAQ (IntAct/BioGRID) [PMID 28514442, 33961781]; ZNF483 (IntAct/BioGRID) [PMID 28514442, 33961781]; ZNF696 (IntAct/BioGRID) [PMID 28514442, 33961781]; ZNF777 (IntAct/BioGRID) [PMID 28514442, 33961781].
VTN is in a complex with ITGAV (CORUM) [PMID 1694173, 10835423]; ITGB3 (CORUM) [PMID 10835423]; ITGB5 (CORUM) [PMID 1694173]; PLAU (IntAct) [PMID 10722842, 14681455, 18376415, 24465541]; PLAUR (IntAct) [PMID 10722842, 14681455, 18376415, 24465541]; SERPINE1 (IntAct) [PMID 1695900, 1698787, 10821827, 12808446, 14681455, 21837240].